Transcription factor: ASCL1 (achaete-scute family bHLH transcription factor 1)
Species: Homo sapiens
Database: ChEA3 tissue library, ovary
Content: genes co-expressed with the factor in samples of this tissue

Co-expressed genes (300):
CCR12P RP11-481K16.2 UCN3 OR7E126P HNRNPA1P58 RP11-1042B17.1 OR6L2P KLK12 RP11-399K21.5 UQCRHP1 KLRC3 ASIC4 AC010240.3 CALCA SBK3 TMEM31 MUC20P1 AC104297.1 KB-1410C5.1 CALY ATP2C2 AC114755.3 TMEM278 BSN FEV
TEX13C CRYBA2 CELF3 SIGLEC17P AGFG2 KRT8P30 FBXO31 SLC22A17 GPR142 MEAK7 OR52Y1P CNGB1 CDON ATP7A BCRP1 OR2A25 RPUSD1 ATP6V0CP3 KRTAP2-4 HERC2P5 SERPINA9 RBMXP2 GOLGA8T OR7E91P LY6G5C
C2CD4B OR51F3P STX7 RP11-67H24.1 MUC13 FBXL20 NAT14 HERC2P8 INSM1 FGFR3P5 DDX53 KRT40 IHH CCDC144NL CDH17 AC243687.1 EXO5 KCNH6 RP1-203C2.2 RP11-313I2.13 RP11-583F24.6 MRPL43 ZSWIM8 SGSM1 RP11-95P9.1
ADRB1 PBLD C2CD4A EMC9 RP11-368M16.5 RP11-312B18.1 OR7E157P CTD-2571E19.3 MTNR1B STX1A TMEM210 PLA2G4F RP11-322L17.1 AP3M2 OCIAD1 CPLX2 RP11-722G7.1 MRGPRG ZDHHC14 HTR5A C1QL2 CFAP100 RP11-532F6.2 RP11-160N1.8 SLC35D3
EEIG1 C14orf93 NCKAP5L SCGN NDUFB2P1 WNT9B SLC25A24P2 TEKT5 OR7E25P SIGLEC20P MRGPRE OR51E2 MTND2P23 NKX1-2 HMX2 JAKMIP3 AC087499.7 SPTBN5 NR0B1 VIL1 KIF3B TXNDC2 NRXN1 CD180 SBK2
HAUS4P1 PRPH2 RPL29P32 GET1 HECA CEACAM5 ZNF865 ADSS1 BCRP3 CAPN8 B4GALNT2 GSTT1 SNAP25 FAM27D1 CBFA2T2 RIMBP2 STK16 LRRC74B ZNF45 RPL26P31 GOLGA8IP RBL2 B3GNT6 RP11-561N12.5 RP11-223J15.2
VDAC2P4 RP11-589F5.4 TPI1P3 HOXB7 CAMK2D GOLGA5P1 CTD-2134P3.2 AC005281.1 SLC9A7P1 OGA PTCHD3P3 MAP3K15 YWHAEP1 TUBB8P5 OR7E5P XKR7 HNF1A RP1-99E18.2 RP4-785G19.2 CHGA CICP24 HSPA2 OR7E15P SNX29P1 MYO7B
NECTIN4 FTH1P14 PTPRN2 ASS1P9 LRP5L DXO RP11-672L10.5 ANXA13 LEFTY1 TREML2 AC131097.4 ZFP1 LHFPL4 GRIN2D LDLRAD1 H2AC1 PTF1A H2BC1 PAAF1 SRSF1P1 BACC1 RPL34P17 SLC13A3 EEPD1 RP13-210D15.1
GJD3 KBTBD11-OT1 SHOX2 ENTPD8 SMIM5 APBA1 ASIC2 RP11-34H11.3 BAHCC1 GABRB2 CIB2 FMO10P ABO RP11-98J23.1 EGLN1P1 SDCBP2 TLCD5 UNC5CL RP3-403A15.5 MTCL3 COLEC11 ARHGAP11B AC010547.9 SERPINB10 GUCY2EP
PRRT2 IGF2BP1 SUCLA2P2 GAR1 NSUN5P2 XG YEATS2 SNX18P9 RPSAP38 KRT36 CIART USP12 DRD4 FBXW8 CTIF AIFM3 ARHGEF10 HNF4G TRIM35 ODAD4 IFITM9P TBC1D30 ARID1A UNC93B1 RBM20
SUN1 TM4SF4 GPX2 RP11-54C4.2 RPS3AP23 GORASP2 CD3G DYNLL1P3 MYO7A IGHVII-78-1 CBFA2T3 VPS37C RP11-467P22.5 PIP5K1C PICK1 VDAC2P3 UGDH KIF1A EFCAB11 FABP5P5 STAG3L1 DNAJC6 RPRM SLC45A1 HMGB3P32
HPN TIGIT AC002553.4 CCNP NOS3 THSD7A C2CD4D BAIAP3 SLC39A9 CACNA1A BCAR1P2 HLA-K MTCO3P38 CABP1 RP11-191A15.1 PGGT1BP1 DYNLL1P4 SCG2 CHRNB2 MTND4P30 TTC22 CFAP99 HMGB3P7 TUBB8P8 AC010412.1
